abnormal eye muscle development
Mus musculus, Mouse Genome Informatics, Mammalian Phenotype annotations of single-gene genotypes

malformation or arrest of differentiation of the muscles of the eye

Identifier: MP:0003818
Parent terms: is a abnormal muscle development; is a abnormal eye development

Genes whose perturbation gives this phenotype (2):
- Myf5 (myogenic factor 5): Myf5<tm1Pas>/Myf5<tm1Pas> PMID:19531352; Myf5<tm2Tajb>/Myf5<tm2Tajb> PMID:19531352; Myf5<tm1Tajb>/Myf5<tm1Tajb> PMID:19531352
- Pitx2 (paired-like homeodomain transcription factor 2): Pitx2<tm2Sac>/Pitx2<tm2Sac> PMID:10498698
